regulation of carbohydrate catabolic process
Homo sapiens, Harmonizome dataset GO Biological Process Annotations 2023

Any process that modulates the frequency, rate, or extent of the chemical reactions and pathways resulting in the breakdown of carbohydrates. (Gene Ontology, GO_0043470)

Link: http://amigo.geneontology.org/amigo/term/GO_0043470
Set type: biological process
Association: gene-biological process associations from curated gene annotations
Measurement: association by literature curation

Genes (15):
OGT SCARB2 ZBTB7A EIF6 TIGAR JMJD8 SLC2A6 ARL2 HIF1A PRKAG1 GCK PPP1R3B PRKAG2 EP300 PGAM1
